Kinase: ANKK1 (ankyrin repeat and kinase domain containing 1)
Organism: Homo sapiens
Source: KEA3, prePPI library
Content: binding partners predicted by PrePPI

Interacting proteins (371):
ABL1 ABL2 ABLIM2 ACAP2 ACAP3 AGAP1 AGAP2 AGAP3 AGAP5 AGAP6 AGAP7P AKT1 AMHR2 ANKAR ANKEF1 ANKFN1 ANKHD1 ANKK1 ANKLE1 ANKLE2 ANKMY1 ANKMY2 ANKRD10 ANKRD11 ANKRD12
ANKRD13A ANKRD13B ANKRD16 ANKRD18A ANKRD18B ANKRD2 ANKRD20A1 ANKRD20A4P ANKRD20A5P ANKRD20A8P ANKRD22 ANKRD23 ANKRD24 ANKRD26 ANKRD28 ANKRD31 ANKRD33 ANKRD33B ANKRD34A ANKRD34B ANKRD34C ANKRD35 ANKRD36 ANKRD36B ANKRD36C
ANKRD37 ANKRD39 ANKRD40 ANKRD42 ANKRD44 ANKRD45 ANKRD49 ANKRD50 ANKRD52 ANKRD53 ANKRD54 ANKRD55 ANKRD6 ANKRD60 ANKRD61 ANKRD63 ANKRD65 ANKRD66 ANKRD7 ANKRD9 ANKS1A ANKS1B ANKS3 ANKS4B ANKS6
ANKZF1 ARX ASAP2 ASB10 ASB11 ASB12 ASB13 ASB14 ASB15 ASB16 ASB18 ASB4 ASB5 ASB7 ASB8 ASB9 ASPG AURKC AXL BANK1 BARD1 BCL3 BCORL1 BLK BMP2K
BMX BRSK2 BTK CAMK1 CAMK2A CAMK2B CAMKV CAMTA1 CASKIN2 CASP2 CASP3 CASP7 CCDC144CP CCDC87 CCND1 CDC42BPG CDK1 CDK10 CDK15 CDK17 CDK18 CDK20 CDK4 CDK6 CDKL1
CDKN2A CDKN2B CDKN2C CDKN2D CILK1 CLIP3 CLIP4 CLK1 CLPB CSF1R CSK CSNK1A1L CSNK1D CSNK2A1 CTTNBP2 DAPK1 DAPK2 DAPK3 DCLK3 DDR2 DGKZ DMPK DYRK1B DYRK3 DZANK1
EGFR EHMT1 EPHA10 EPHA2 EPHA6 EPHA8 EPHB1 EPHB4 ERBB2 ERBB3 ERBB4 ERN2 ESPN ESPNL FANK1 FEM1A FEM1B FEM1C FER FES FEV FGFR1 FGFR3 FGFR4 FGR
FYN GABPB1 GABPB2 GATA6 GPANK1 GRK1 GRK5 GRK7 GSK3A GSK3B GUCY2D HAPLN4 HCK HIPK1 HIPK2 HIPK4 IBTK IKBKB IKBKE ILK INSRR IRAK1 IRAK2 IRAK3 ITK
JAK1 JAK2 KALRN KANK2 KANK3 KANK4 KDM6B KDR LCK LHX8 LIMK2 LIMS2 LMCD1 LMTK1 LRRK1 LRRK2 LTK LYN MAK MAP3K10 MAP3K19 MAP3K20 MAP3K6 MAP3K8 MAPK1
MAPK10 MAPK11 MAPK12 MAPK13 MAPK14 MAPK15 MAPK3 MAPK4 MAPK6 MAPK7 MAPK8 MARK4 MAST1 MAST3 MAST4 MELK MET MIB2 MINK1 MOS MYLK3 MYO3B NEK10 NEK5 NEK8
NFKB1 NFKB2 NFKBIB NFKBID NFKBIZ NIM1K NOTCH1 NOTCH2 NOTCH3 NOTCH4 NRARP NTRK1 NTRK2 NTRK3 NUAK1 NUAK2 NUDT12 NYAP1 OSBPL1A PAK1 PAK3 PAK4 PAK5 PAK6 PCGF6
PDIK1L PDLIM1 PDPK1 PDPK2P PEX10 PHKG1 PHKG2 PKDCC PKN3 PLK1 PLK2 PLK3 PLK5 PNCK POTEA POTEC POTED POTEE POTEF POTEH POTEI POTEJ POTEM PPP1R12B PPP1R16A
PPP1R16B PPP1R27 PRKACA PRKACB PRKACG PRKCA PRKCD PRKCG PRKCH PRKCQ PRKG2 PSKH1 PSKH2 PSMD10 PTK2 PTK2B PTK6 RAF1 RAG1 RASGRP4 RELB RET RIPK4 RNASEL RNF113B
RNF207 ROR1 ROS1 RPS6KA1 RPS6KA4 RPS6KB1 RPS6KL1 SHANK3 SOWAHA SOWAHB SOWAHC SOWAHD SPDEF SPEG SRC SRMS STAT1 STKLD1 SYK TANC2 TAP2 TEC TEX14 TGFBR1 TIE1
TNK2 TNNI3K TONSL TP53 TP73 TRIM28 TRPA1 TSSK1B TTBK1 TUBA1A TUBA1C TUBB2A TUBB2B TUBB4B TUBB6 TUBB8 TXK WTIP YES1 YWHAE ZDHHC17
